# PROCYANIDIN C1

Organism: Homo sapiens
Source: Probes & Drugs

Targets (13):
- PRKCB (protein kinase C beta): biochemical pActivity 4.4
- MMP9 (matrix metallopeptidase 9): biochemical pActivity 4.27
- PRKCZ (protein kinase C zeta): biochemical pActivity 4.4
- PRKD3 (protein kinase D3): biochemical pActivity 4.4
- PRKCE (protein kinase C epsilon): biochemical pActivity 4.4
- PRKCA (protein kinase C alpha): biochemical pActivity 4.4
- PRKCG (protein kinase C gamma): biochemical pActivity 4.4
- MMP2 (matrix metallopeptidase 2): biochemical pActivity 4.5
- PRKCI (protein kinase C iota): biochemical pActivity 4.4
- PRKCD (protein kinase C delta): biochemical pActivity 4.4
- PRKCQ (protein kinase C theta): biochemical pActivity 4.4
- PRKCH (protein kinase C eta): biochemical pActivity 4.4
- PRKD1 (protein kinase D1): biochemical pActivity 4.4
